microRNA set: LGALS1
Species: Homo sapiens
Database: miEAA, miRTarBase mature

microRNAs (2):
- hsa-miR-1-3p
- hsa-miR-22-3p
